Organism: Bos taurus
Source: Gene Ontology annotations
Aspect: cellular component
Evidence codes: IEA electronic annotation

Genes annotated directly: part of, IEA (8):
- CENPC (centromere protein C)
- CENPL (centromere protein L)
- CENPO (centromere protein O)
- CENPP (centromere protein P)
- CENPS (centromere protein S)
- CENPT (centromere protein T)
- CENPX (centromere protein X)
- ORC2 (origin recognition complex subunit 2)

GO term: inner kinetochore
The region of a kinetochore closest to centromeric DNA which contains many CENP proteins organized in various subcomplexes including CENP-C, CENP-LN, CENP-HIKM, CENP-OPQUR and CENP-TWSX, but excluding the CENP-A containing heterochromatin.
Identifier: GO:0000939
Synonyms: condensed chromosome inner kinetochore; condensed nuclear chromosome inner kinetochore; inner kinetochore of condensed chromosome; inner kinetochore of condensed nuclear chromosome
Parent terms: is a protein-containing complex; part of kinetochore
Child terms with annotated genes: Mis6-Sim4 complex (1)
